wide pore channel activity
Xenopus tropicalis, Gene Ontology annotations

Enables the energy-independent facilitated diffusion of propanediol through a large pore, un-gated channel. Examples include gap junctions, which transport substances from one cell to another; and porins which transport substances in and out of bacteria, mitochondria and chloroplasts.

Identifier: GO:0022829
Synonyms: non-gated, wide pore channel activity
Parent terms: is a channel activity
Child terms with annotated genes: gap junction channel activity (24); gap junction hemi-channel activity (1)
Aspect: molecular function
Evidence codes: IBA biological aspect of ancestor

Genes annotated directly: enables, IBA (9):
LOC100489487, LOC100493140, LOC101732506, LOC100492973, LOC100493300, prf1, panx2, panx3, panx1

Further genes annotated to more specific terms (24):
- gjb4 (gap junction protein beta 4)
- gja7 (gap junction protein, alpha 7, 45kDa (connexin 45))
- MGC69466 (MGC69466 protein)
- gjb1 (gap junction protein beta 1)
- gja4 (gap junction protein alpha 4)
- gjd2 (gap junction protein delta 2)
- gjb3 (gap junction protein beta 3)
- gja4.2 (gap junction alpha 4 gene 2)
- XB5805949 (provisional ortholog of gap junction protein delta 2)
- gja1 (gap junction protein alpha 1)
- gjc2 (gap junction protein gamma 2)
- gje1 (gap junction protein epsilon 1)
- LOC100494762 (gap junction delta-2 protein)
- gja8 (gap junction protein alpha 8)
- gjd4 (gap junction protein delta 4)
- gja10 (gap junction protein alpha 10)
- gjb7 (gap junction protein beta 7)
- gjb2 (gap junction protein beta 2)
- gja5 (gap junction protein alpha 5)
- gja9 (gap junction protein alpha 9)
- gjd3 (gap junction protein delta 3)
- LOC101734565 (gap junction beta-5 protein)
- gja3 (gap junction protein alpha 3)
- gjc1 (gap junction protein gamma 1)
